Organism: Homo sapiens
Source: Probes & Drugs

Targets (6):
- PADI3 (peptidyl arginine deiminase 3): biochemical pActivity 5.36
- PADI2 (peptidyl arginine deiminase 2): biochemical pActivity 5.2
- PADI1 (peptidyl arginine deiminase 1): biochemical pActivity 5.34
- PADI4 (peptidyl arginine deiminase 4): biochemical pActivity 5.48
- ATG4B (autophagy related 4B cysteine peptidase): biochemical pActivity 5.45
- HKDC1 (hexokinase domain containing 1): biochemical pActivity 5.38

Compound: ML325 Analog
